Gene set: Yaba monkey tumor virus putative transmembrane protein
Species: Homo sapiens
Database: Enrichr library Virus-Host PPI P-HIPSTer 2020
Set type: human proteins that interact, or are predicted to interact, with a virus or viral protein
Resource: http://phipster.org/

Genes (10):
- BAK1 (BCL2 antagonist/killer 1)
- BBC3 (BCL2 binding component 3)
- BRCA1 (BRCA1 DNA repair associated)
- CTNNB1 (catenin beta 1)
- EP300 (EP300 lysine acetyltransferase)
- GRB2 (growth factor receptor bound protein 2)
- SRC (SRC proto-oncogene, non-receptor tyrosine kinase)
- STAT1 (signal transducer and activator of transcription 1)
- STAT3 (signal transducer and activator of transcription 3)
- VARS1 (valyl-tRNA synthetase 1)
